Gene set: MP_DECREASED_TONGUE_SIZE
Species: Mus musculus
Database: MSigDB 2026.2.Mm, Mammalian Phenotype Ontology
Description: reduced size of the mobile mass of muscular tissue and surrounding epithelial tissue occupying the cavity of the mouth and forming part of the floor
Exact source: MP:0009907

Members (23):
- Bnc2 (basonuclin zinc finger protein 2)
- Cacna1s (calcium channel, voltage-dependent, L type, alpha 1S subunit)
- Cilk1 (ciliogenesis associated kinase 1)
- Crkl (Crk like proto-oncogene, adaptor protein)
- Dpp9 (dipeptidylpeptidase 9)
- Dyrk2 (dual-specificity tyrosine phosphorylation regulated kinase 2)
- Ednra (endothelin receptor type A)
- Ehbp1l1 (EH domain binding protein 1-like 1)
- Gata3 (GATA binding protein 3)
- Hand2 (heart and neural crest derivatives expressed 2)
- Hhat (hedgehog acyltransferase)
- Ift27 (intraflagellar transport 27)
- Met (met proto-oncogene, receptor tyrosine kinase)
- Morc2a (microrchidia 2A)
- Pibf1 (progesterone immunomodulatory binding factor 1)
- Psph (phosphoserine phosphatase)
- Rpgrip1l (Rpgrip1-like)
- Rspo2 (R-spondin 2)
- Satb2 (special AT-rich sequence binding protein 2)
- Six1 (sine oculis-related homeobox 1)
- Tgfbr3 (transforming growth factor, beta receptor III)
- Tmem107 (transmembrane protein 107)
- Wnt5a (WNT family member 5A)
